Organism: Mus musculus
Source: Gene Ontology annotations
Aspect: molecular function
Evidence codes: IEA electronic annotation; ISO sequence orthology; ISS sequence or structural similarity

Genes annotated directly (3):
- Il6 (interleukin 6): enables, ISO
- Mllt3 (myeloid/lymphoid or mixed-lineage leukemia; translocated to, 3): enables, ISS; IEA; ISO
- Tnf (tumor necrosis factor): enables, ISO

GO term: histone H3K9ac reader activity
A histone reader that recognizes a histone H3 acetylated at lysine 9.
Identifier: GO:0140072
Parent terms: is a histone H3 reader activity
